# regulation of inward rectifier potassium channel activity

Organism: Homo sapiens
Source: miEAA, miRPathDB GO Biological process mature

microRNAs (1):
- hsa-miR-1261
